autosomal recessive spinocerebellar ataxia 26
Rattus norvegicus, Rat Genome Database disease ontology annotations

An autosomal recessive cerebellar ataxia that has material basis in compound heterozygous mutation in the XRCC1 gene on chromosome 19q13.

Identifier: DOID:0080260
Synonyms: SCAR26
Parent terms: is a autosomal recessive cerebellar ataxia
Evidence codes: ISO sequence orthology

Genes annotated directly (1):
- Xrcc1 (X-ray repair cross complementing 1): ISO from OMIM; ISO from ClinVar PMID:16875718
